Stress Disorders, Post-Traumatic
Homo sapiens, Harmonizome dataset CTD Gene-Disease Associations

Link: http://ctdbase.org/detail.go?type=disease&acc=MESH:D013313
Set type: disease
Association: gene-disease associations by manual literature curation
Measurement: association by literature curation

Genes (34):
CYP3A4, HTR2C, CYP2C19, KCNH2, CYP2D6, SLC22A2, HTR2A, CAT, PRL, BDNF, ABCB1, FOS, DRD2, CASP3, GDPD3, SERPINI1, SLC2A3, NOS2, HTR1A, CRH, CYP3A5, CREB1, INHBE, SLC6A4, GAD1,
JUN, ABCG2, TAGLN, NR0B2, GABRA1, CYP2C9, FABP1, ASNS, GABRA2
